# hormone receptor binding

Organism: Homo sapiens
Source: Harmonizome dataset GO Molecular Function Annotations 2015
Set type: molecular function

Interacting selectively and non-covalently with a receptor for hormones. (Gene Ontology, GO_0051427)

Genes (152):
ACTN4, ADCYAP1, ANKAR, ASXL1, BCAS3, BRCA1, CALR, CCDC62, CCNE1, CDK7, CEBPB, CNOT1, CRH, CRX, CRY1, CTBP2, CTNNB1, DAXX, DDX17, DDX5, DDX54, DNAAF4, EP300, ETS2, FHL2,
FKBP4, FLT3, FOXH1, FOXL2, FOXP1, FYN, GAS2L1, GH1, GNAO1, GNAS, GRIP1, GTF2B, HIF1A, HMGA1, HMGN3, ISL1, JAK1, JAK2, JAK3, JMJD1C, JUP, KAT5, KDM1A, KDM3A, KDM4C,
LEF1, LEP, LRIF1, MED1, MED12, MED13, MED14, MED16, MED17, MED24, MED25, MED30, MED4, MMS19, MYOD1, NCOA1, NCOA2, NCOA3, NCOA4, NCOA6, NCOA7, NCOR1, NKX3-1, NPPA, NPPC,
NR0B1, NR0B2, NR1H2, NR1H4, NRIP1, NSD1, NUP62, OASL, PADI2, PARK7, PER2, PHB2, PIAS1, PIAS2, PKN1, PPARG, PPARGC1A, PPARGC1B, PPID, PRAME, PRAMEF1, PRAMEF15, PRAMEF16, PRAMEF17, PRAMEF2,
PRAMEF22, PRAMEF6, PRKCB, PRMT2, PRPF6, PSMC5, PTH, PTHLH, PTPN11, RAN, RARB, RARG, RB1, RERG, RNF14, RNF4, RNF6, RUNDC3A, RXRA, SMARCA4, SMARCD3, SNW1, SOCS2, SRC, STAT3,
STAT5B, STRN, TACC2, TAF10, TAF11, TAF7, TCF21, TCF7L2, TGFB1I1, THRAP3, TNK1, TNK2, TOB2, TRIM68, TRIP12, TRIP4, TRIP6, TYK2, UCN, UCN2, UCN3, UIMC1, VDR, WIPI1, YWHAH,
ZNF366, ZNHIT3

Link: http://amigo.geneontology.org/amigo/term/GO:0051427
